Disease: sinonasal undifferentiated carcinoma
Species: Mus musculus
Database: Alliance of Genome Resources disease annotations
Description: A nasal cavity carcinoma that arises from the sinonasal tract and that is characterized by the presence of small to medium size malignant cells.
Identifier: DOID:0080799
Parent terms: is a paranasal sinus cancer; is a nasal cavity carcinoma
Evidence codes: IEA electronic annotation

Associated genes (1):
- Smarcb1 (SWI/SNF related BAF chromatin remodeling complex subunit B1): marker via orthology, IEA based on SMARCB1 (Hsa)
